Organism: Bos taurus
Source: Gene Ontology annotations
Aspect: biological process
Evidence codes: IEA electronic annotation

Genes annotated directly (2):
- GATA6 (GATA binding protein 6): involved in, IEA
- MESP1 (mesoderm posterior bHLH transcription factor 1): involved in, IEA

Further genes annotated to more specific terms (1):
- NOTCH1 (notch receptor 1)

GO term: cardiac vascular smooth muscle cell differentiation
The process in which a relatively unspecialized cell acquires specialized features of a cardiac vascular smooth muscle cell. A cardiac vascular smooth muscle cell covers the heart vasculature and lacks transverse striations in its constituent fibers.
Identifier: GO:0060947
Synonyms: heart vascular smooth muscle cell differentiation
Parent terms: is a cardiocyte differentiation; is a vascular associated smooth muscle cell differentiation; part of coronary vasculature development
Child terms with annotated genes: cardiac vascular smooth muscle cell development (1)
